Gene list: retinal degeneration
Species: Homo sapiens
Database: Harmonizome dataset HPO Gene-Disease Associations
Link: http://compbio.charite.de/hpoweb/showterm?id=HP:0000546
Set type: phenotype
Association: gene-phenotype associations by mapping disease genes to disease phenotypes
Measurement: association by data aggregation

Genes (43):
- ACOX1 (acyl-CoA oxidase 1)
- APOB (apolipoprotein B)
- CEP164 (centrosomal protein 164)
- CEP290 (centrosomal protein 290)
- CLDN19 (claudin 19)
- CLN5 (CLN5 lysosomal BMP synthase)
- CLN6 (CLN6 transmembrane ER protein)
- COL11A1 (collagen type XI alpha 1 chain)
- COL18A1 (collagen type XVIII alpha 1 chain)
- COL2A1 (collagen type II alpha 1 chain)
- COL9A2 (collagen type IX alpha 2 chain)
- CP (ceruloplasmin)
- CRB1 (crumbs cell polarity complex component 1)
- CYP4V2 (cytochrome P450 family 4 subfamily V member 2)
- EFEMP1 (EGF-like fibulin extracellular matrix protein 1)
- HSD17B10 (hydroxysteroid 17-beta dehydrogenase 10)
- IDUA (alpha-L-iduronidase)
- IFT172 (intraflagellar transport 172)
- MAN2B1 (mannosidase alpha class 2B member 1)
- MCOLN1 (mucolipin TRP cation channel 1)
- NPHP1 (nephrocystin 1)
- NR2E3 (nuclear receptor subfamily 2 group E member 3)
- P3H2 (prolyl 3-hydroxylase 2)
- PANK2 (pantothenate kinase 2)
- PDE6H (phosphodiesterase 6H)
- PHYH (phytanoyl-CoA 2-hydroxylase)
- POMGNT1 (protein O-linked mannose N-acetylglucosaminyltransferase 1 (beta 1,2-))
- PPT1 (palmitoyl-protein thioesterase 1)
- PRPF8 (pre-mRNA processing factor 8)
- RS1 (retinoschisin 1)
- SDCCAG8 (SHH signaling and ciliogenesis regulator SDCCAG8)
- SLC19A2 (solute carrier family 19 member 2)
- SPG11 (SPG11 vesicle trafficking associated, spatacsin)
- SUMF1 (sulfatase modifying factor 1)
- TMEM67 (transmembrane protein 67)
- TNFRSF11B (TNF receptor superfamily member 11b)
- TPP1 (tripeptidyl peptidase 1)
- TTC21B (tetratricopeptide repeat domain 21B)
- VCAN (versican)
- WRN (WRN RecQ like helicase)
- WWOX (WW domain containing oxidoreductase)
- ZFYVE26 (zinc finger FYVE-type containing 26)
- ZNF423 (zinc finger protein 423)
